Gene list: Western equine encephalitis virus C protein
Species: Homo sapiens
Database: Enrichr library Virus-Host PPI P-HIPSTer 2020
Set type: human proteins that interact, or are predicted to interact, with a virus or viral protein
Resource: http://phipster.org/

Genes (22):
- TP53 (tumor protein p53)
- STAT1 (signal transducer and activator of transcription 1)
- YWHAG (tyrosine 3-monooxygenase/tryptophan 5-monooxygenase activation protein gamma)
- HSP90AA1 (heat shock protein 90 alpha family class A member 1)
- BRCA1 (BRCA1 DNA repair associated)
- YWHAE (tyrosine 3-monooxygenase/tryptophan 5-monooxygenase activation protein epsilon)
- ATM (ATM serine/threonine kinase)
- GRB2 (growth factor receptor bound protein 2)
- ITGA4 (integrin subunit alpha 4)
- CUL3 (cullin 3)
- CTNNB1 (catenin beta 1)
- F2 (coagulation factor II, thrombin)
- SRC (SRC proto-oncogene, non-receptor tyrosine kinase)
- STAT3 (signal transducer and activator of transcription 3)
- YWHAB (tyrosine 3-monooxygenase/tryptophan 5-monooxygenase activation protein beta)
- LILRB1 (leukocyte immunoglobulin like receptor B1)
- SFN (stratifin)
- YWHAH (tyrosine 3-monooxygenase/tryptophan 5-monooxygenase activation protein eta)
- VCAM1 (vascular cell adhesion molecule 1)
- TRIB3 (tribbles pseudokinase 3)
- YWHAQ (tyrosine 3-monooxygenase/tryptophan 5-monooxygenase activation protein theta)
- YWHAZ (tyrosine 3-monooxygenase/tryptophan 5-monooxygenase activation protein zeta)
